Organism: Gallus gallus
Source: Gene Ontology annotations
Aspect: biological process
Evidence codes: IBA biological aspect of ancestor; IEA electronic annotation; ISS sequence or structural similarity

Genes annotated directly (4):
- GNAI1 (G protein subunit alpha i1): involved in, IEA; ISS
- BORA (bora, aurora kinase A activator): involved in, IBA; IEA
- LOC107051263 (fibronectin type III and SPRY domain-containing protein 1-like): involved in, IBA; IEA
- DCTN1 (dynactin subunit 1): involved in, ISS

Genes annotated directly: involved in, IEA (7):
CLTC, DYNC1H1, NUMA1, NUP62CL, RAE1, TACC3, TPX2

Further genes annotated to more specific terms (18):
CCSAP, CEP97, CHMP1B, CHMP2A, CHMP2B, CHMP3, CHMP4C, CHMP5, CHMP7, DRG1, EML3, HNRNPU, NAT9, PLK1, RCC1, RPGR, TPR, VPS4B

GO term: regulation of mitotic spindle organization
Any process that modulates the rate, frequency or extent of the assembly, arrangement of constituent parts, or disassembly of the microtubule spindle during a mitotic cell cycle.
Identifier: GO:0060236
Synonyms: regulation of mitotic spindle organisation
Parent terms: is a regulation of spindle organization
Regulates: regulates mitotic spindle organization
Child terms with annotated genes: regulation of mitotic spindle assembly (18)
